Organism: Drosophila melanogaster
Source: Alliance of Genome Resources disease annotations
Evidence codes: IEA electronic annotation

Associated genes (3):
- Fit1 (Fermitin 1): implicated via orthology, IEA based on FERMT1 (Hsa)
- Fit2 (Fermitin 2): implicated via orthology, IEA based on FERMT1 (Hsa)
- Nos (Nitric oxide synthase): implicated via orthology, IEA based on NOS3 (Hsa)

Further genes annotated to more specific terms (14):
- Med (Medea)
- PCNA2 (Proliferating cell nuclear antigen 2)
- tefu (telomere fusion)
- PCNA (Proliferating cell nuclear antigen)
- crb (crumbs)
- Hsc70-4 (Heat shock protein 70 cognate 4)
- mei-41 (meiotic 41)
- HDAC4 (Histone deacetylase 4)
- Pvr (PDGF- and VEGF-receptor related)
- Sox15 (Sox box protein 15)
- p53 (p53)
- PNKP (Polynucleotide kinase 3'-phosphatase)
- mre11 (meiotic recombination 11)
- sax (saxophone)

Disease: telangiectasis
Permanent dilation of preexisting blood vessels (CAPILLARIES; ARTERIOLES; VENULES) creating small focal red lesions, most commonly in the skin or mucous membranes. It is characterized by the prominence of skin blood vessels, such as vascular spiders.
Identifier: DOID:1272
Synonyms: spider vein; spider veins; Telangiectases; telangiectasia; telangiectasias
Parent terms: is a peripheral vascular disease
Child terms with annotated genes: hypotrichosis-lymphedema-telangiectasia syndrome (1); hereditary hemorrhagic telangiectasia (2); ataxia telangiectasia (9); retinal telangiectasia (2)
